mitotic actomyosin contractile ring assembly actin filament organization
Candida albicans SC5314, Gene Ontology annotations

Any actin filament organization that is involved in mitotic actomyosin contractile ring assembly.

Identifier: GO:1903479
Synonyms: actin filament organisation involved in contractile ring assembly involved in mitotic cytokinesis; actin filament organisation involved in mitotic actomyosin contractile ring assembly; actin filament organization involved in mitotic actomyosin contractile ring assembly
Parent terms: is a mitotic cell cycle process; is a actomyosin contractile ring assembly actin filament organization; part of mitotic actomyosin contractile ring assembly
Aspect: biological process
Evidence codes: IBA biological aspect of ancestor

Genes annotated directly (1):
- IQG1 (Iqg1p): involved in, IBA
